TBX6 human tf ARCHS4 coexpression
Homo sapiens, Enrichr library ARCHS4 TFs Coexp

Set type: genes whose expression correlates most with the named gene across public RNA-seq samples
Resource: http://amp.pharm.mssm.edu/archs4

Genes (299):
FAM221A, RP11-307A17.2, FLJ42102, ANKRD30B, CTD-2547L16.3, NIFKP4, ZNF766, RP11-567M21.3, CMB9-22P13.1, MDS2, SLC35E3, RRN3P1, LRRC36, LASP1NB, ZNF844, ZNF716, C12orf43, AP1S3, AC068044.1, MILR1, ZNF675, TVP23C, BNIP3P28, CIBAR1P2, PCDHB1,
DOCK8-AS1, USHBP1, C16orf95, XKR9, AC016712.1, NMNAT1, FAAP24, PLIN5, AC111200.2, FBXL12, RP11-270M14.1, LINC02210, RP11-586D19.1, HAP1, ATP1A4, PRSS27, TMEM192, BCL2L14, TMC7, TMEM266, SPIRE2, EFCAB12, RAD51D, MTND4P30, LINC03042,
OPA3, AC010886.2, ZNF713, ZNF556, PCDHGA8, PLA2G2D, FRMPD3, FBXO48, CCDC158, CABP4, PRR19, TCF23, NSRP1, GTF2IRD2, PCDHGB8P, TMEM105, WNT9B, ZNF665, TRIM73, ZNF814, NKAP, ANKRD62, ZKSCAN3, KIR3DX1, TBC1D32,
LRMDA, BLOC1S3, OR10AA1P, CTB-134H23.3, RP3-449O17.1, TM2D1, RP4-701O16.5, ZNF347, RP11-2I17.1, RPL29P25, ZNF506, AC156455.2, SLC14A2, RP1-296G17.3, CYP20A1, RP11-286N22.8, VENTXP4, SPATA33, RIPPLY3, CFAP97D1, GMEB1, RPL5P8, MCF2L2, SLC60A2, PCDH11Y,
CHST12, LRIG2, TSSC2, XPNPEP3, ZNF969P, COX18, NOTO, RASGRP3, RP11-15G8.1, INGX, CYP3A43, LCTL, PRXL2C, SPACA6, OTUD6A, HSPE1P10, KIF6, MOGAT3, CFAP92, GABPB2, TAF8, CCDC150, RP11-34P1.1, SLC68A1, ZNF850,
ZNF382, ORAI2, DISP2, HCAR1, ZNF70, PCBD2, WDR83, C2orf81, RP11-483G21.3, AC005176.2, SLC26A8, ZNF333, MTHFD2L, PHYHD1, RP11-747H12.7, FAM131A, SLC36A2, ZNF320, AC074019.2, IZUMO2, RP11-58E21.1, ADGRD2, CALR4P, AC073065.3, ZNF90P3,
ZNF785, AC110926.4, ZNF383, RP11-597G23.1, PRSS40A, ZNF554, NEK8, MYCBPAP, TERB1, PKD1L2, TMEM213, NPFFR1, MTCO1P25, RP11-583F2.1, NOS1, RP11-229P13.2, AC012454.4, CATSPER2, ZNF726, GK5, C4orf36, RP11-3J10.7, HERC2P8, ZNF493, PGBD4,
CCDC142, CD33, RP11-51L5.5, CYSLTR1, INPP5B, LIPC, ZNF101, ZDHHC24, LRRC37B, HERC2P5, CA5A, NPAP1P2, ALG14, WDR73, ZBTB8B, HYPK, COQ6, P2RX5-TAX1BP3, LYPD5, MGAT4C, HYKK, TSLIG3C, ZBTB25, AC105339.1, SCN11A,
OR7D2, GTF2IP7, CCDC24, RP11-310N16.1, ZNF793, AP5S1, KCNK6, ZNF99, NUGGC, KCTD19, RPS6KA5, IZUMO1, KB-1980E6.2, ZNF527, ZBTB8A, RP11-347C12.3, ZNF169, TLCD2, UNGP1, PDE4C, CTD-2206N4.4, AP006285.1, METTL2B, TMEM120B, TSPAN10,
CTC-281F24.3, RP5-1000K24.2, C6orf141, RP11-484L7.2, CCDC38, ASB18, ABCB9, AP4S1, RPS2P45, RP11-386I23.1, RP4-535B20.2, PSPN, TAF1L, FRG1HP, SH2D3A, SLC25A16, SLC52A1, C1orf167, CCDC200, CPT1C, CEACAM22P, ZNF674, WDR97, ADRA1A, ELOCP33,
ORC6, GRM6, TMPRSS11BNL, RP11-1348G14.6, PCDHGA6, EML6, GEMIN6, MORN3, CTD-2521M24.4, RP11-570L14.1, ADAMTS4, F2RL3, AL353898.1, AP005901.1, C2orf92, PIWIL3, RP11-111M22.2, SLC9A4, RP11-208P4.1, RP11-473P24.2, AP006285.2, ZNF774, HMGB1P39, ASZ1, OLA1P3,
MSH5, UQCRHL, CALHM1, AL645728.1, FAR2P3, RP11-339B9.1, SPRYD4, IQCC, CSF2RA, GHR, ZNF891, C5AR2, RP11-566K19.12, TSGA13, UPF2, LRTOMT, POLN, RP11-44F14.1, CATSPERB, SPMIP5, C15orf40, PIGP, SUZ12P1, YWHAQP5
